Organism: Homo sapiens
Source: miEAA, GO Annotations indirect mature

microRNAs (237):
hsa-let-7a-5p, hsa-let-7b-5p, hsa-let-7c-5p, hsa-let-7d-5p, hsa-let-7e-5p, hsa-let-7f-5p, hsa-let-7g-5p, hsa-let-7i-5p, hsa-miR-106a-5p, hsa-miR-106b-5p, hsa-miR-10a-5p, hsa-miR-122-5p, hsa-miR-1224-3p, hsa-miR-1228-3p, hsa-miR-122b-3p, hsa-miR-1238-3p, hsa-miR-124-3p, hsa-miR-1247-3p, hsa-miR-1260a, hsa-miR-1260b, hsa-miR-1271-3p, hsa-miR-1277-5p, hsa-miR-1281, hsa-miR-1286, hsa-miR-129-5p,
hsa-miR-132-3p, hsa-miR-1343-3p, hsa-miR-15a-5p, hsa-miR-15b-5p, hsa-miR-16-5p, hsa-miR-17-5p, hsa-miR-186-5p, hsa-miR-187-5p, hsa-miR-192-5p, hsa-miR-193b-3p, hsa-miR-195-5p, hsa-miR-1976, hsa-miR-19a-3p, hsa-miR-19b-3p, hsa-miR-202-3p, hsa-miR-20a-5p, hsa-miR-20b-5p, hsa-miR-21-3p, hsa-miR-21-5p, hsa-miR-210-3p, hsa-miR-2110, hsa-miR-212-3p, hsa-miR-215-5p, hsa-miR-216b-3p, hsa-miR-221-3p,
hsa-miR-222-3p, hsa-miR-23a-5p, hsa-miR-23b-5p, hsa-miR-2681-3p, hsa-miR-2682-3p, hsa-miR-26b-5p, hsa-miR-27a-3p, hsa-miR-27b-3p, hsa-miR-29b-2-5p, hsa-miR-302a-3p, hsa-miR-302b-3p, hsa-miR-302c-3p, hsa-miR-302d-3p, hsa-miR-302e, hsa-miR-30c-1-3p, hsa-miR-3124-3p, hsa-miR-3133, hsa-miR-3153, hsa-miR-3173-3p, hsa-miR-324-3p, hsa-miR-324-5p, hsa-miR-325, hsa-miR-335-5p, hsa-miR-342-3p, hsa-miR-3606-3p,
hsa-miR-3622b-5p, hsa-miR-3658, hsa-miR-3664-3p, hsa-miR-3681-5p, hsa-miR-3689d, hsa-miR-371a-5p, hsa-miR-371b-5p, hsa-miR-372-3p, hsa-miR-372-5p, hsa-miR-373-3p, hsa-miR-373-5p, hsa-miR-377-3p, hsa-miR-377-5p, hsa-miR-3926, hsa-miR-3973, hsa-miR-421, hsa-miR-4252, hsa-miR-4271, hsa-miR-4279, hsa-miR-4282, hsa-miR-4458, hsa-miR-4476, hsa-miR-4493, hsa-miR-449a, hsa-miR-449b-5p,
hsa-miR-4500, hsa-miR-4501, hsa-miR-4504, hsa-miR-4511, hsa-miR-4533, hsa-miR-455-3p, hsa-miR-4667-5p, hsa-miR-4700-5p, hsa-miR-4709-5p, hsa-miR-4722-3p, hsa-miR-4725-3p, hsa-miR-4731-5p, hsa-miR-4738-5p, hsa-miR-4747-5p, hsa-miR-4753-5p, hsa-miR-4779, hsa-miR-4793-3p, hsa-miR-4795-5p, hsa-miR-485-5p, hsa-miR-488-3p, hsa-miR-495-3p, hsa-miR-5009-3p, hsa-miR-510-3p, hsa-miR-510-5p, hsa-miR-513a-5p,
hsa-miR-513c-5p, hsa-miR-514b-5p, hsa-miR-518a-5p, hsa-miR-5196-5p, hsa-miR-5197-5p, hsa-miR-519d-3p, hsa-miR-520a-3p, hsa-miR-520b-3p, hsa-miR-520c-3p, hsa-miR-520d-3p, hsa-miR-520e-3p, hsa-miR-520g-3p, hsa-miR-520h, hsa-miR-526b-3p, hsa-miR-527, hsa-miR-541-3p, hsa-miR-545-5p, hsa-miR-548a-5p, hsa-miR-548ab, hsa-miR-548ad-5p, hsa-miR-548ae-5p, hsa-miR-548ak, hsa-miR-548am-5p, hsa-miR-548ap-5p, hsa-miR-548aq-5p,
hsa-miR-548ar-5p, hsa-miR-548as-5p, hsa-miR-548au-5p, hsa-miR-548ay-5p, hsa-miR-548az-5p, hsa-miR-548b-5p, hsa-miR-548bb-5p, hsa-miR-548c-5p, hsa-miR-548d-5p, hsa-miR-548h-5p, hsa-miR-548i, hsa-miR-548j-5p, hsa-miR-548n, hsa-miR-548o-5p, hsa-miR-548s, hsa-miR-548t-5p, hsa-miR-548u, hsa-miR-548v, hsa-miR-548w, hsa-miR-548y, hsa-miR-550a-3-5p, hsa-miR-550a-5p, hsa-miR-550b-2-5p, hsa-miR-5571-5p, hsa-miR-5580-3p,
hsa-miR-559, hsa-miR-561-5p, hsa-miR-5688, hsa-miR-574-5p, hsa-miR-607, hsa-miR-6086, hsa-miR-615-3p, hsa-miR-616-5p, hsa-miR-6499-3p, hsa-miR-6507-3p, hsa-miR-6516-5p, hsa-miR-654-5p, hsa-miR-659-3p, hsa-miR-660-3p, hsa-miR-665, hsa-miR-670-3p, hsa-miR-6721-5p, hsa-miR-6727-3p, hsa-miR-6733-5p, hsa-miR-6739-5p, hsa-miR-6742-3p, hsa-miR-6746-5p, hsa-miR-6747-3p, hsa-miR-6771-5p, hsa-miR-6778-3p,
hsa-miR-6780b-5p, hsa-miR-6781-3p, hsa-miR-6783-3p, hsa-miR-6783-5p, hsa-miR-6791-3p, hsa-miR-6807-5p, hsa-miR-6829-3p, hsa-miR-6830-5p, hsa-miR-6836-3p, hsa-miR-6849-5p, hsa-miR-6851-5p, hsa-miR-6852-5p, hsa-miR-6867-5p, hsa-miR-6876-5p, hsa-miR-6884-5p, hsa-miR-6888-5p, hsa-miR-6891-5p, hsa-miR-6892-3p, hsa-miR-7-1-3p, hsa-miR-7-2-3p, hsa-miR-7161-5p, hsa-miR-7162-3p, hsa-miR-744-5p, hsa-miR-760, hsa-miR-765,
hsa-miR-766-3p, hsa-miR-7703, hsa-miR-7847-3p, hsa-miR-802, hsa-miR-8087, hsa-miR-8089, hsa-miR-873-5p, hsa-miR-93-5p, hsa-miR-939-3p, hsa-miR-942-3p, hsa-miR-96-3p, hsa-miR-98-5p

microRNA set: positive regulation of chromatin binding (GO:0035563)
